# regulation of glomerular filtration (GO:0003093)

Organism: Danio rerio
Source: FishEnrichr library GO Biological Process GeneRIF
Set type: genes linked to the term through PubMed papers that mention both

Genes (15):
apol1, brca2, dre-mir-143-1, foxc1a, glcci1a, lmx1bb, myo1cb, myo1ea, nphs1, nphs2, rac1a, rbpja, tmem234, usp40, wt1a
